Gene set: SH3 domain binding (GO:0017124)
Species: Caenorhabditis elegans
Database: WormEnrichr library GO Molecular Function GeneRIF Predicted zscore
Set type: genes predicted for the term from their co-expression with genes already linked to it

Genes (200):
aat-5, abts-3, acy-1, aex-3, atgp-1, atln-2, avr-14, bam-2, bcl-11, bug-1, C11E4.6, C26D10.6, C34F6.10, camt-1, cca-1, ccb-1, ccch-1, cdh-1, cdka-1, ceh-18, cfi-1, ckr-2, cla-1, clip-1, cpna-5,
ctbp-1, daf-5, deb-1, dep-1, dgk-1, DH11.5, dlk-1, dmsr-1, dnbp-1, dop-5, dyc-1, dyn-1, dys-1, egl-10, egl-15, egl-19, egl-2, egl-8, eps-8, exc-7, F10E7.9, F21D12.3, F26F12.3, F28E10.1, F32B5.7,
F54E4.3, feh-1, fln-2, fmil-1, frm-3, frm-7, gar-2, gar-3, gbb-1, gfrl-1, gid-2, gpb-1, gpcp-1, H10E21.5, H11E01.3, hda-4, hif-1, hlh-30, ilcr-1, inx-1, jac-1, jnk-1, jph-1, K05F1.6, K09F5.6,
kcc-2, kin-1, kin-2, kin-29, kin-36, klp-4, kola-1, lec-3, let-756, lev-10, lgc-39, lin-14, lin-59, mca-2, mef-2, mfsd-6, mpz-1, mrp-1, myo-2, myo-6, ncs-2, ncx-2, nep-11, nep-2, nep-21,
nep-26, nfki-1, nhr-1, nhr-3, nhr-88, nlg-1, nrx-1, olrn-1, pat-12, pat-2, pde-1, pde-4, pdfr-1, pef-1, pitp-1, pkc-1, plc-1, plx-2, ptl-1, ptp-1, ptp-3, qui-1, rbf-1, rgs-6, rhgf-1,
rig-3, rig-6, rpy-1, sad-1, saeg-1, sem-4, shl-1, shn-1, sipa-1, slo-1, sma-9, snf-11, snt-1, sorb-1, spv-1, syd-1, syg-1, T12A7.2, T13H5.1, T21B6.3, T23F2.2, T28D6.4, tag-180, tag-278, tax-6,
tmc-1, tom-1, tpa-1, tub-2, twk-2, twk-8, uig-1, unc-1, unc-10, unc-103, unc-104, unc-13, unc-14, unc-16, unc-18, unc-2, unc-36, unc-41, unc-43, unc-44, unc-49, unc-51, unc-53, unc-64, unc-68,
unc-7, unc-70, unc-73, unc-79, unc-80, unc-82, unc-9, unc-96, vhp-1, W03G11.4, W05F2.4, W05H12.1, W06H8.6, wdr-62, Y34B4A.4, Y43F8C.3, Y54G2A.26, Y64G10A.7, Y97E10AR.1, Y97E10C.1, ZC455.1, ZC581.9, zfh-2, ZK265.7, zoo-1
